GO term: tetrahydrofolylpolyglutamate biosynthetic process
Species: Rattus norvegicus
Database: Gene Ontology annotations
Description: The chemical reactions and pathways resulting in the formation of tetrahydrofolylpolyglutamate, a folate derivative comprising tetrahydrofolate attached to a chain of glutamate residues.
Identifier: GO:0046901
Synonyms: tetrahydrofolate polyglutamylation; tetrahydrofolyl-[Glu](n) biosynthesis; tetrahydrofolyl-[Glu](n) biosynthetic process; tetrahydrofolylpolyglutamate anabolism; tetrahydrofolylpolyglutamate biosynthesis; tetrahydrofolylpolyglutamate formation
Parent terms: is a folic acid-containing compound biosynthetic process; is a tetrahydrofolylpolyglutamate metabolic process
Aspect: biological process
Evidence codes: ISO sequence orthology

Genes annotated directly (1):
- Fpgs (folylpolyglutamate synthase): involved in, ISO
